Organism: Homo sapiens
Source: Harmonizome dataset GO Biological Process Annotations 2015
Set type: biological process

Genes (22):
- RAB29 (RAB29, member RAS oncogene family)
- BLOC1S4 (biogenesis of lysosomal organelles complex 1 subunit 4)
- SHROOM2 (shroom family member 2)
- BLOC1S5 (biogenesis of lysosomal organelles complex 1 subunit 5)
- LYST (lysosomal trafficking regulator)
- AP1G1 (adaptor related protein complex 1 subunit gamma 1)
- BLOC1S3 (biogenesis of lysosomal organelles complex 1 subunit 3)
- BLOC1S6 (biogenesis of lysosomal organelles complex 1 subunit 6)
- AP3B1 (adaptor related protein complex 3 subunit beta 1)
- RAB32 (RAB32, member RAS oncogene family)
- BLOC1S2 (biogenesis of lysosomal organelles complex 1 subunit 2)
- KIF13A (kinesin family member 13A)
- RAB38 (RAB38, member RAS oncogene family)
- PMEL (premelanosome protein)
- AP3D1 (adaptor related protein complex 3 subunit delta 1)
- BLOC1S1 (biogenesis of lysosomal organelles complex 1 subunit 1)
- SNAPIN (SNAP associated protein)
- AP1M1 (adaptor related protein complex 1 subunit mu 1)
- ASIP (agouti signaling protein)
- DTNBP1 (dystrobrevin binding protein 1)
- TYRP1 (tyrosinase related protein 1)
- GPR143 (G protein-coupled receptor 143)

Set: melanosome organization
A process that is carried out at the cellular level which results in the assembly, arrangement of constituent parts, or disassembly of a melanosome. A melanosome is a tissue-specific, membrane-bounded cytoplasmic organelle within which melanin pigments are synthesized and stored. (Gene Ontology, GO_0032438)
Link: http://amigo.geneontology.org/amigo/term/GO:0032438
